Organism: Schizosaccharomyces pombe
Source: Gene Ontology annotations
Aspect: molecular function
Evidence codes: IBA biological aspect of ancestor

Genes annotated directly (1):
- pmp1 (dual-specificity MAP kinase phosphatase Pmp1): enables, IBA

GO term: MAP kinase tyrosine/serine/threonine phosphatase activity
Catalysis of the reaction: MAP kinase serine/threonine/tyrosine phosphate + H2O = MAP kinase serine/threonine/tyrosine + phosphate.
Identifier: GO:0017017
Synonyms: dual-specificity MAP kinase phosphatase activity
Parent terms: is a protein tyrosine/serine/threonine phosphatase activity; is a MAP kinase phosphatase activity
